# decreased urine flow rate

Organism: Mus musculus
Source: Mouse Genome Informatics, Mammalian Phenotype annotations of single-gene genotypes

reduced volume of urine produced in a specified period of time

Genes whose perturbation gives this phenotype (4):
- Drd3 (dopamine receptor D3): Drd3<tm1Dac>/Drd3<tm1Dac> PMID:9691085
- Kcnk1 (potassium channel, subfamily K, member 1): Kcnk1<tm1.1Barh>/Kcnk1<tm1.1Barh> PMID:16025300
- Mas1 (MAS1 proto-oncogene, G protein-coupled receptor): Mas1<tm1Bdr>/Mas1<tm1Bdr> PMID:19262461
- Umod (uromodulin): Umod<tm1Xrw>/Umod<tm1Xrw> PMID:20591941

Identifier: MP:0011432
Synonyms: decreased urinary flow rate; reduced urinary flow rate; reduced urine flow rate; reduction of urinary volume
Parent terms: is a abnormal urination
